RASSF1 (Homo sapiens): relations recorded in curated interaction databases

RASSF1 interacts with AKT1 (BioGRID) [PMID 28205554]; APOE (IntAct) [PMID 32814053]; ARAF (BioGRID) [PMID 28205554]; ATM (BioGRID) [PMID 10608806]; ATP2B4 (BIND/BioGRID/HPRD) [PMID 15145946]; ATR (BioGRID) [PMID 10608806]; ATRX (BioGRID) [PMID 28875283]; ATXN3 (IntAct) [PMID 32814053]; AURKA (BioGRID) [PMID 21874044, 28205554]; AURKB (BioGRID) [PMID 21874044]; BRAF (BioGRID) [PMID 28205554]; BTRC (IntAct/BioGRID) [PMID 21900206, 21910689, 25900982, 28514442, 33961781]; C7orf25 (IntAct/BioGRID) [PMID 21900206]; C8orf33 (IntAct/BioGRID) [PMID 21900206]; CCND2 (BioGRID) [PMID 28205554]; CCNE1 (BioGRID) [PMID 28205554]; CDC20 (IntAct/BioGRID/HPRD) [PMID 14743218, 18372912, 21874044]; CDK3 (BioGRID) [PMID 36736316]; CDK4 (BioGRID) [PMID 28205554]; CDK6 (BioGRID) [PMID 28205554]; CDKN2A (BioGRID) [PMID 28205554]; CDKN2B (BioGRID) [PMID 28205554]; CLNK (IntAct/BioGRID) [PMID 25814554]; CNKSR1 (BioGRID/HPRD) [PMID 15075335]; CUL1 (BioGRID) [PMID 18071316].
RASSF1 interacts with CUL4A (BioGRID) [PMID 21205828]; DAXX (IntAct/DIP/BioGRID/HPRD) [PMID 16810318, 18566590, 21134643, 21643015, 23038753, 28875283]; DDB1 (BioGRID) [PMID 21205828]; DMWD (IntAct) [PMID 32814053]; DNM2 (IntAct) [PMID 32814053]; E4F1 (IntAct/BioGRID/HPRD) [PMID 14729613]; EIF2S3 (IntAct) [PMID 32814053]; EPHA2 (BioGRID) [PMID 28205554]; ERBB2 (BioGRID) [PMID 28205554]; EWSR1 (IntAct) [PMID 18347058]; EXOSC8 (BIND/IntAct/BioGRID/HPRD) [PMID 15231747]; FBXW11 (BioGRID) [PMID 25332235, 25900982]; FGFR3 (IntAct) [PMID 32814053]; FGFR4 (BioGRID) [PMID 28205554]; FXN (IntAct) [PMID 32814053]; FZR1 (BioGRID) [PMID 28205554]; GABARAP (IntAct) [PMID 20562859]; GABARAPL1 (IntAct) [PMID 20562859]; GABARAPL2 (IntAct) [PMID 20562859]; GFAP (IntAct) [PMID 32814053]; GLE1 (IntAct) [PMID 32814053]; GLIS2 (BioGRID) [PMID 28205554]; GRM1 (BioGRID) [PMID 28205554]; GSK3B (BioGRID) [PMID 21910689]; H2AC21 (BioGRID) [PMID 26186194].
RASSF1 interacts with HNF4A (BIND) [PMID 14988562]; HOXD10 (IntAct) [PMID 32814053]; HRAS (IntAct/BioGRID/HPRD) [PMID 10998413, 11857081, 16810318, 18596699, 32814053]; HTT (IntAct) [PMID 32814053]; HUWE1 (BioGRID) [PMID 21910689]; ID1 (BioGRID) [PMID 18372912]; IGFBP5 (HPRD) [PMID 16007340]; ITCH (BioGRID) [PMID 27292796]; ITPRIP (IntAct/BioGRID) [PMID 24366813, 26186194, 28514442, 33961781]; ITPRIPL1 (BioGRID) [PMID 33961781]; JPH3 (IntAct) [PMID 32814053]; KAT2A (BioGRID) [PMID 28205554]; KCNE3 (IntAct/BioGRID) [PMID 21900206]; KDELR2 (BioGRID) [PMID 28205554]; KDM1A (IntAct/BioGRID) [PMID 23455924]; KIAA1549 (BioGRID) [PMID 28205554]; LATS1 (BioGRID) [PMID 17379520, 35941108]; LATS2 (BioGRID) [PMID 26578655, 28205554]; LITAF (IntAct) [PMID 32814053]; LRP6 (IntAct/BioGRID) [PMID 26186194, 28514442, 33961781]; MAP1B (IntAct/BioGRID/HPRD) [PMID 15205320, 24366813, 26186194, 28514442, 33961781]; MAP1LC3A (IntAct) [PMID 20562859]; MAP1LC3B (IntAct) [PMID 20562859]; MAP1LC3C (IntAct) [PMID 20562859]; MAP1S (IntAct/BioGRID) [PMID 15205320, 15753381, 24366813, 26186194, 28514442, 33961781].
RASSF1 interacts with MAP2K3 (BioGRID) [PMID 28205554, 28628118]; MAP2K6 (BioGRID) [PMID 28205554]; MAPK8 (HPRD) [PMID 16810318]; MAST2 (BioGRID) [PMID 22195963]; MDM2 (IntAct/BioGRID/HPRD) [PMID 18566590, 23038753]; MECP2 (IntAct) [PMID 32814053]; MERTK (BioGRID/HPRD) [PMID 15205320, 36736316]; MET (BioGRID) [PMID 28205554]; MOAP1 (BIND/HPRD) [PMID 15949439]; MST1 (BioGRID) [PMID 14729613]; MTHFR (IntAct/BioGRID) [PMID 26186194, 28514442, 33961781]; MYC (BioGRID) [PMID 28205554]; NDUFV2 (IntAct/BioGRID) [PMID 26186194, 28514442, 32814053, 33961781]; NF2 (BioGRID) [PMID 28205554]; NUDT10 (IntAct/HPRD) [PMID 16169070]; PRKDC (BioGRID) [PMID 10608806]; RAF1 (BioGRID) [PMID 28205554]; RASSF2 (IntAct/BioGRID) [PMID 20920251, 24981860]; RASSF5 (IntAct/BioGRID/HPRD) [PMID 11857081, 20920251, 24981860, 32690868]; RELA (BioGRID) [PMID 28205554]; RHOA (BioGRID) [PMID 26825171]; RHOU (BioGRID) [PMID 26598620]; SARS1 (IntAct) [PMID 32814053]; SAV1 (IntAct/BioGRID) [PMID 17379520, 20920251, 21489991, 24981860]; SFN (IntAct) [PMID 20069457].
RASSF1 interacts with SKP1 (BioGRID) [PMID 18071316]; SKP2 (BioGRID) [PMID 18071316, 19686743]; SMARCA4 (BioGRID) [PMID 28205554]; SMURF1 (BioGRID) [PMID 26825171]; SNX27 (IntAct/BioGRID) [PMID 26186194, 28514442, 33961781, 34315543]; SPRED1 (IntAct) [PMID 32814053]; STK11 (BioGRID) [PMID 28205554]; STK3 (IntAct/BioGRID) [PMID 14729613, 17379520, 17598981, 17889669, 18347058, 20086174 and 12 more]; STK4 (IntAct/BioGRID/HPRD) [PMID 14729613, 15109305, 17598981, 20562859, 20920251, 23386615 and 11 more]; SUV39H1 (IntAct/BioGRID) [PMID 23455924]; SUV39H2 (IntAct/BioGRID) [PMID 21900206, 23455924]; TDP1 (IntAct) [PMID 32814053]; TEAD2 (BioGRID) [PMID 28205554]; TERT (BioGRID) [PMID 28205554]; TGFBR1 (BioGRID) [PMID 27292796]; TGFBR2 (BioGRID) [PMID 27292796]; TNFRSF10A (BIND/HPRD) [PMID 15949439]; TNFRSF1A (BIND/HPRD) [PMID 15949439]; TP53 (HPRD) [PMID 18566590]; TRIM67 (BioGRID) [PMID 36215168]; TSC1 (BioGRID) [PMID 28205554]; TUBB (BioGRID/HPRD) [PMID 14603253]; TUBB1 (IntAct) [PMID 16810318]; TUBG1 (BioGRID/HPRD) [PMID 14603253]; USP7 (IntAct/HPRD) [PMID 18566590].
RASSF1 interacts with VAPA (IntAct/BioGRID) [PMID 28514442, 33961781, 35271311]; VAPB (IntAct/BioGRID) [PMID 28514442, 33961781, 35271311]; XPA (IntAct/HPRD) [PMID 10888881]; XPO1 (BioGRID) [PMID 26673895]; XPO6 (IntAct/BioGRID) [PMID 24366813].